Gene list: extracellular atp-gated cation channel activity
Species: Homo sapiens
Database: Harmonizome dataset GO Molecular Function Annotations
Description: Catalysis of the transmembrane transfer of a cation by a channel that opens when extracellular ATP has been bound by the channel complex or one of its constituent parts. (Gene Ontology, GO_0004931)
Link: http://amigo.geneontology.org/amigo/term/GO:0004931
Set type: molecular function
Association: gene-molecular function associations from curated gene annotations
Measurement: association by literature curation

Genes (7):
P2RX1, P2RX2, P2RX3, P2RX4, P2RX5, P2RX6, P2RX7
